HP_REPEATED_PNEUMOTHORACES
Homo sapiens, MSigDB 2026.2.Hs, Human Phenotype Ontology

Repeated pneumothoraces

Exact source: HP:0006522

Members (6):
- ABL1 (ABL proto-oncogene 1, non-receptor tyrosine kinase)
- B3GALT6 (beta-1,3-galactosyltransferase 6)
- COL3A1 (collagen type III alpha 1 chain)
- FLCN (folliculin)
- MAU2 (MAU2 sister chromatid cohesion factor)
- PRDM10 (PR/SET domain 10)
